Organism: Mus musculus
Source: Alliance of Genome Resources disease annotations
Evidence codes: IEA electronic annotation

Associated genes (1):
- Pomgnt2 (protein O-linked mannose beta 1,4-N-acetylglucosaminyltransferase 2): implicated via orthology, IEA based on POMGNT2 (Hsa)

Disease: muscular dystrophy-dystroglycanopathy type C8
A muscular dystrophy-dystroglycanopathy characterized by onset in childhood of a variable phrenotype that ranges from mild intellectual disability and gait abnormalities to asymptomatic that has material basis in homozygous or compound heterozygous mutation in the POMGNT2 gene on chromosome 3p22.1.
Identifier: DOID:0112382
Synonyms: Autosomal Recessive Limb-Girdle Muscular Dystrophy 24; Autosomal Recessive Limb-Girdle Muscular Dystrophy Type 24; LGMDR24; limb-girdle muscular dystrophy-dystroglycanopathy (type C8); MDDGC8; MUSCULAR DYSTROPHY-DYSTROGLYCANOPATHY (LIMB-GIRDLE), TYPE C, 8
Parent terms: is a autosomal recessive limb-girdle muscular dystrophy; is a muscular dystrophy-dystroglycanopathy
